CCDC103 (Homo sapiens): relations recorded in curated interaction databases

CCDC103 interacts with ACP3 (IntAct/BioGRID) [PMID 28514442, 33961781]; ALAD (IntAct/BioGRID) [PMID 28514442]; ALOX12B (IntAct/BioGRID) [PMID 28514442, 33961781]; CAPNS2 (IntAct/BioGRID) [PMID 28514442, 33961781]; CENPN (IntAct/BioGRID) [PMID 32296183]; CST6 (IntAct/BioGRID) [PMID 28514442, 33961781]; CTSH (IntAct/BioGRID) [PMID 28514442, 33961781]; CTSV (IntAct/BioGRID) [PMID 28514442, 33961781]; GDPD3 (IntAct/BioGRID) [PMID 28514442, 33961781]; GRIPAP1 (IntAct/BioGRID) [PMID 32296183]; HGS (IntAct/BioGRID) [PMID 25416956, 31515488]; IL37 (IntAct/BioGRID) [PMID 28514442, 33961781]; KLK10 (IntAct/BioGRID) [PMID 28514442, 33961781]; MEOX1 (IntAct/BioGRID) [PMID 32296183]; MEOX2 (IntAct/BioGRID) [PMID 25416956, 32296183]; PAX6 (IntAct/BioGRID) [PMID 32296183]; PICK1 (IntAct/BioGRID) [PMID 32296183]; PKN1 (IntAct/BioGRID) [PMID 32296183]; PLAAT1 (IntAct/BioGRID) [PMID 32296183]; PNMA6A (IntAct/BioGRID) [PMID 32296183]; PRKAR1B (IntAct/BioGRID) [PMID 32296183]; R3HCC1L (IntAct/BioGRID) [PMID 25416956]; RCN3 (IntAct/BioGRID) [PMID 32296183]; RNASE7 (IntAct/BioGRID) [PMID 28514442, 33961781]; RUVBL2 (IntAct/BioGRID) [PMID 25416956].
CCDC103 interacts with S100P (IntAct/BioGRID) [PMID 28514442, 33961781]; SDR9C7 (IntAct/BioGRID) [PMID 28514442, 33961781]; SUOX (IntAct/BioGRID) [PMID 32296183]; TBC1D2 (BioGRID) [PMID 33961781]; TGM1 (IntAct/BioGRID) [PMID 28514442, 33961781]; TGM3 (IntAct/BioGRID) [PMID 28514442]; TTC21A (IntAct/BioGRID) [PMID 27173435]; USHBP1 (IntAct/BioGRID) [PMID 32296183]; VAC14 (IntAct/BioGRID) [PMID 25416956, 29892012, 31515488, 32296183].